regulation of vascular permeability
Homo sapiens, miEAA, miRPathDB GO Biological process mature

microRNAs (2):
hsa-miR-126-3p hsa-miR-205-5p
